microRNA set: Hp1bp3
Species: Mus musculus
Database: miEAA, miRTarBase mature

microRNAs (2):
mmu-miR-26a-5p, mmu-miR-7b-5p
